Organism: Canis lupus familiaris
Source: Gene Ontology annotations
Aspect: molecular function
Evidence codes: IBA biological aspect of ancestor; IEA electronic annotation

Genes annotated directly (4):
- A0A8I3S1H7: enables, IEA
- SDHA: contributes to, IBA; IEA | enables, IEA
- SDHB: enables, IEA
- SDHD: contributes to, IEA

GO term: succinate dehydrogenase (quinone) activity
Catalysis of the reaction: a quinone + succinate = a quinol + fumarate.
Identifier: GO:0008177
Parent terms: is a succinate dehydrogenase activity; is a oxidoreductase activity, acting on the CH-CH group of donors, quinone or related compound as acceptor
